# N-acetyl-L-aspartate-L-glutamate ligase activity

Organism: Macaca mulatta
Source: Gene Ontology annotations
Aspect: molecular function
Evidence codes: IBA biological aspect of ancestor; IEA electronic annotation

Catalysis of the reaction: ATP + N-acetyl-L-aspartate + L-glutamate = ADP + phosphate + N-acetylaspartyl-glutamate.

Genes annotated directly (3):
- A0A5F7ZZA2: enables, IBA
- RIMKLA (ribosomal modification protein rimK like family member A): enables, IBA; IEA
- RIMKLB (ribosomal modification protein rimK like family member B): enables, IBA

Identifier: GO:0072590
Parent terms: is a ligase activity, forming carbon-nitrogen bonds
